# ME3 (malic enzyme 3) (part 5 of 7)

Organism: Homo sapiens
Source: GTRD 20.06
Method: at least one ChIP-seq meta-cluster of the factor in the promoter, -1000 to +100 bp from the transcription start site

Bound genes, continued:
MAP3K8, PBX3, PAPOLA, SLC6A6, ENSG00000273654, RPS4XP11, HSPA13, IGLV1-47, ZNF491, SLC26A6, RELT, RPL21P26, ZNF833P, ENSG00000275054, POLR2M, CTTN, SLC25A4, GPS2, SLC31A1, TBC1D14, OPLAH, IRF2, APOL1, PPCS, DNAL4,
ZNF527, AC002470.1, SLC2A9, RSBN1L, C6orf52, EFCAB5, TAAR1, SEPTIN4, MAML2, FXYD7, SYNJ2BP-COX16, HOXA9, ENSG00000234350, TXNDC12, STYXL2, ENSG00000199815, LINC01391, ENSG00000229766, ZSWIM4, ALOX12B, PUS1, IL5, MYO3A, L3MBTL4, ENSG00000282206,
H3C9P, PLPPR1, DTX4, AL442128.2, SLC25A3, RNU6-1167P, EEF2K, PPP3CB-AS1, ARHGAP20, SIK3, GGT1, ISOC1, SLC4A9, TJP2, AC104564.5, ENSG00000177261, LPP-AS2, FHL1, LOC107984918, ACVR2A, DDX19A, PEX5L, LOC124907725, LRWD1, ZNF730,
AC108482.1, CCDC110, BAZ1A, ARHGDIG, ENSG00000186493, RRAGC, CLDN10, SOX14, PGM1, YIPF7, AC068580.1, POLR3K, QTGAL, CADM1, SLC25A53, HAS2-AS1, LINC03065, LYRM4, OASL, TMEM267, SNRPD3, CD24, MTREX, SMG7, PLA2G4F,
UTP23, C11orf24, HSPA9, NIBAN3, TRABD2B, TTF1, SNORD95, ENSG00000280040, HNRNPUL2, TSLIG1, AVPI1, WASF2, MIR4458HG, PRRC2A, RN7SKP167, ZCWPW1, SPAG16, DSTN, ELFN1-AS1, MRPS22, PDCD7, DOK4, ENSG00000105793, NUDT16L1, SYMPK,
ENSG00000165121, CKAP4, SLC35D3, PDCL3, HAUS5, NGFR, C10orf143, AC115618.1, AC051619.6, ENSG00000251396, ISG20, CLTCL1, SLC39A3, STRADB, AMPD2, PRDM8, ENSG00000281311, SPTY2D1, STXBP6, TKFC, DCTPP1, DLGAP4, COL6A2, NES, SECISBP2,
POMZP3, LIG4, ZNF276, MIR378D2HG, AP4B1, FAM81A, STX10, ENSG00000227910, HHEX, CALU, PGS1, CLK1, IKZF5, NFS1, SALL2, CISD1, UIMC1, DYNC2H1, UXT-AS1, ENSG00000234261, DERL3, AC008443.4, IL12A-AS1, CYB561D1, ENSG00000252787,
IL17RC, ZNF195, RAD23A, SORBS3, SLC25A12, RIMKLA, CCDC3, SF3B6, FUZ, NHLRC4, ENSG00000249085, TFAM, UBAP2, UBE2J2, LINC01124, TMEM144, ANAPC4, AC023302.1, MPND, ABHD17A, GNAS, ZNF703, SLC33A1, COPS7B, RWDD1,
TUBA1C, ENSG00000273217, G6PC3, SMIM2-AS1, GTF3C5, ITGA8, ZKSCAN7, MBD4, ZDHHC12, PINK1, CENPF, AC008764.5, AC006238.1, CDH22, ASPHD2, NDUFB7, ATG101, RAB6C-AS1, NAV3, LOC105369147, ATM, PHLPP2, ENSG00000267348, SLC9A7, MIR7155,
MRTFB, MAT2B, AL096803.4, SLC25A11, GLB1L, MYL11, PMPCA, PSMA3-AS1, PSMG3-AS1, CELSR2, TRAF5, RBM11, BROX, SRPX, ENSG00000270604, C2orf15, DENND4B, FOXD3, AP3M1, ENSG00000235021, HGD, MYH14, RASSF8-AS1, SYT11, VWA8,
SPINT1, IRF3, BACE1, MFAP3, ABHD17C, BABAM2, PPP2R5A, SNHG4, TNPO1, AC109322.1, FRMD6-AS1, ENSG00000268133, RPL5P11, PLS3, CEP126, ODAD1, TMEM217, SMARCA1, TDRKH, CISD3, THAP12, LIPH, WDPCP, LINC00933, MSTO1,
ENSG00000235042, RPL17P29, USO1, MGAT2, FGF13-AS1, ENSG00000228702, APBA2, PRR36, ARL5AP3, MAF, CCNE1, RP9P, LOC124900537, PPP1R15B, HYKK, TRIM67, HS1BP3, ZFX, PRDM6-AS1, GBP3, GDF11, ENSG00000167807, RPL23A, H2AZ1, RRAGD,
ENSG00000267047, IL6R, TUBD1, METTL25, BTF3, TMSB15B, AC119427.1, AMOT, HOXB13, PDE2A-AS1, MYEF2, BLNK, TRPA1, OAZ2, NRSN2-AS1, NBN, RBMX, CDC26, DSEL-AS1, FMO9P, YWHAB, RASSF7, FGFR1, CEP112, TEFM,
GPANK1, CFAP65-AS1, MSRB1, NPRL2, EFNA1, CALM3, LRRC52-AS1, IFT70B, KDR, ENSG00000224367, CDC20B, ZNF300, CFAP263, MKRN1, ENSG00000280161, PHKA1, MTMR8, ENSG00000224032, HPRT1, RMRP, TELO2, UFSP2, ENSG00000270299, NRG3, ESM1,
ENSG00000270775, DOK1, ARK2C, CDCA7L, CR2, ENSG00000266036, MIEF2, RPL35P3, TAOK3, IMPA1, ENSG00000250159, ANO7, MEGF6, PAFAH1B2, LINC01726, AC027031.2, CDRT15P3, F7, JMJD8, SMAD1, PIWIL4, STK16, RPL21P117, DUSP7, TSEN54,
STAT1, SGMS2, CASTOR3P, ENSG00000247199, FIRRM, TNFRSF21, GRHL2-DT, TMEM68, ENSG00000261423, VPS33B-DT, NOCT, ABCG4, AC008738.1, NIFK-AS1, NGDN, NEU3, MAP4K1, AP5Z1, SLC27A4, ZNF273, ZNF704, NATD1, PAICS, ENSG00000276302, SLC71A2,
RCBTB1, U2SURP-AS1, ERP44, CDIP1, SNORD77B, PRAC2, EPHB6, ENSG00000231802, CRYBB2P1, WDR18, CCDC60, TLNRD1, ZNF689, HOXC12, GBX2, CD82, CPD, NKAPD1, MAMDC4, RAB4A, HMGB3P29, ENSG00000271109, TPK1, ENSG00000232096, REPS1,
PHOSPHO2, ENSG00000177822, SAXO2, EPS15-AS1, CGREF1, DAZAP2, SLC22A10, CENPK, NCAPH, ALG1, RIPK1, LOC124902108, CYP1A1, FGF2, AC008735.2, GPR101, INTS14, ENSG00000270177, ENSG00000250634, ZNF277, SLC37A4, CACNA1G, POLR1G, RAB9A, ZFY,
GFI1B, GPATCH11, KATNB1, ZNF594, LINC02366, BCAS1, AQP5, SLPI, KHDC1, ENSG00000225446, ENSG00000258384, CZIB, PKD1L2, TRIP10, RSBN1, MTMR10, IGFL4, ENSG00000248807, MAPKBP1, ZNF621, TAOK2, AL133520.1, AL117332.1, AL590705.1, KLHDC8B,
LINC02987, NCOA4, PRKG1, ENSG00000279114, ARF3, ENSG00000278966, WSB2, ZNF423, HDAC3, ASTILCS, DUSP15, EPDR1, CCDC74B, NALT1, DAPL1, RBMX2P1, ENSG00000184220, FOXK1, AGAP1-IT1, ENSG00000272410, PAXBP1-AS1, ZNF84-DT, PIAS4, CREB3L1, CLCC1,
BDKRB2, ZNF451, B3GLCT, MYOF, ZNF503, NACC1, PGLS, MARCHF5, AL138962.1, ENSG00000270980, PSMA7, CDK5RAP2, RPL3, PGGHG, AFF4-DT, ZC2HC1A, MAN2B2, LSP1, DBNDD2, NCKAP5L, RN7SL525P, CMC2, SYTL2, QTRT1, STYK1,
YLPM1, ZNF781, ENSG00000179362, TAS2R1, ENSG00000264070, NPC2, DAPK2, ERBIN, LUC7L, AMN1-AS1, ANKRA2, RPAP2, ZNF717, CAMSAP1, AC079414.3, XRCC6, ENSG00000260806, ENSG00000223396, GORAB, OXA1L, SIN3B, CERS6-AS1, TMEFF2, GPR63, SNORD43,
AC008763.1, SNORD110, C8orf34, GCGR, GTF3A, TSTD2, COG5, FASN, ENSG00000248925, LINC02361, ENSG00000262304, RNU11, ENSG00000283352, DNAJB4, KCNIP2, NTNG2, RPL17-C18orf32, AL050403.2, ENSG00000203761, SNORA71D, ZFP69B, FOLH1, RPP25L, IL20, TRIM32,
ERCC4, ENSG00000197536, STYX, RBM15-AS1, RNASEH1, C19orf53, RAG2, RAB25, RNA5SP442, CDK8, NUP43, TBC1D1, H4C5, ENSG00000228274, SLC16A10, AC013731.1, AC006116.9, AL033528.2, BEND7, CDR2, ENSG00000228512, POPDC3, LOC642361, ZNF615, FER1L4,
NUDCD3, HELZ2, HLA-E, GYS1, IL17D, SLC6A1, ATP2C2, CAMKMT, ENSG00000254860, UBTD1, AHCYL1, ENSG00000273767, MVB12B, MIR1289-1, MITD1, ENSG00000276185, ELK3, KMT2C, TULP3, RAVER1, NDUFV1-DT, SRPRB, SEMA4D, LINC01619, PSPC1,
SLC35A4, UBE2B, KIF18B, VIM, LOC124900228, CDC42EP3, GTF3C3, CDK2, AC008897.2, FTH1, CCDC157, MARCKSL1, LOC105372295, FLNA, CCNL2, ARL5A, TGFBRAP1, IFI44, ENSG00000257643, COL14A1, AC096711.2, ENSG00000255513, SPINDOC, NRXN1, MCOLN2,
AL139286.2, AC114956.1, PTPRU, ST6GALNAC2, AC004825.2, AL035420.3, MIR331, TMEM11-DT, BAP1, SYNE4, TRAK1, POFUT3, GSPT2, ENSG00000225979, MFSD8, SCAF8, FOSL2, STK4, LOC124900561, TMEM250, NR2C1, PSMB4, N4BP2L2, FAM3B, KLHL2,
NSUN5P2, CDC42, GARRE1, LINC01794, DUSP4, NLGN4X, LZTR1, KCNC1, BCL7B, LHFPL1, CPSF1, ENSG00000203546, ZNF287, TNNC1, CHRNA4, ZNF787, MGAT1, UBQLN4, HTR7P1, DTNBP1, DNMBP, DPCD, ENSG00000263884, CMPK1, PELO,
SNORA21, WDR62, DTWD1, PTRH1, SLC46A1, TRMT2A, RAD54L, PLXND1, SEPTIN7, SMPD1, LTAP1, AC093503.1, STK11IP, HEMK1, AMPH, WDR5B-DT, PRR5-ARHGAP8, ENSG00000248222, CTSB, STAG3, TTC4, OTUB2, ENSG00000225173, PPP1CA, HIVEP1,
CACNB2, SAP18, AL353708.1, ENSG00000230530, PTPRA, ZNF649, TBX6, BCAP29, AC008440.3, LINC01695, RAB17, PALB2, CDC40, AC135050.5, MEF2C-AS1, CCDC86, STN1, GPR39, AL691403.2, FAT4, SIAH2, AL353771.1, TMPRSS6, ENSG00000261349, SYT3,
DMXL1, AKR1C4, ST3GAL1, FENDRR, ATP2A2, SIX3-AS1, LOXL3, TBC1D10B, TMEM120A, CCDC186, ZFAND2A-DT, STUM, CDH18, LOH12CR2, RPL5P20, GABPB2, CPEB4, VAT1L, ZNF517, RPLP0, UAP1L1, EXOC6, FOXP4-AS1, CCDC28B, RPL9P12,
CYP24A1, ELOVL4, PELP1-DT, ADM, ANKRD34A, RAD51AP1, LRRC40, ENSG00000255007, ZBTB34, ZNF702P, CARD19, RN7SL756P, CASD1, KRT10-AS1, AGFG1, SDC1, TAB3, MMADHC, ENSG00000256966, SPAG8, TMEM266, ENSG00000280453, AC245052.1, ADAP2, USP48,
SCD5, PTGER3, AP1M1, FAM133A, BRINP2, SLC35H1, RPL35AP14, SEPTIN7P2, TDRKH-AS1, DHX8, TEX38, C19orf38, NPIPB2, NEK8, R3HDM4, ENSG00000228323, SAYSD1, EBLN3P, TENT5C, RGS9, SLC12A1, IL6ST, SMPD2, F8, AC090578.2,
SEC23IP, DECR1, ANKRD33B, SDK1-AS1, RBBP8, CLINT1, CYB5R3, MAST2, SLC8B1, FASTKD4, ENSG00000238058, C11orf71, GNAI2, SELENOI, AC040914.1, SNORD45C, SLC5A3, IBTK, AC078846.1, BOLA2B, ENSG00000258650, PRMT5, SPRYD7, MEF2D, MRPL38,
ATP6V1B1-AS1, ETFB, IER5L, NSD2, RABGGTA, TPRG1L, KIAA1586, PSMA2, DLGAP1, TSPAN31, POU3F2, LMTK1, SART3, AC012055.1, PPFIA2-AS2, PIF1, SLC66A1, GPAM, ZFAND5, FAABTP, VPS36, SMARCC2, SLC35B1, S1PR1, TMPRSS4,
ENSG00000272086, SLIT2, TMEM33, ZNF30, SAMD4A, ENSG00000229666, CCT3, MIR3665, CTIF, AL732314.6, TSHZ3, FBXO28, SHISA8, CADPS2, ENSG00000253172, MMUT, NDUFB5, AFAP1L2, RIPOR1, PYCR3, AL392089.1, NDUFS7, DMRT3, MPC2, TMED7-TICAM2,
SLC7A6OS, MIR924HG, SSU72, PCSK6, RBM14-RBM4, CDC123, CDH11, GSPT1, SPCS3, TBL3, EOMES, ADRA1B, Y_RNA, FCF1, C4orf36, ENSG00000256276, SRR, ENSG00000254854, PPP1R26-AS1, MATCAP1, CEP192, RALGAPB, RNA5SP60, AC243829.1, ENSG00000196741,
ENSG00000255182, UBE2G2, IKBKB, ENSG00000277602, APLN, ZDHHC17, CA14, MKNK1, ENSG00000278822, CCDC117, SDSL, HSPE1, BANP, ENSG00000255819, ZYG11A, RNASE12, AC011700.1, SMYD4, PRRT4, AP000892.1, ANKRD16, SCAND3-AS1, RBM47, DENND3-AS1, GCLM,
RNU12, MT-TL1, STAM, CIAO2B, SNORD88C, KDM4B, LIPT2-AS1, CDYL-AS1, SOX2-OT, LINC00612, SLC43A3, ENSG00000260927, MAPRE3, ENSG00000270149, AL117335.1, C19orf48P, LL0XNC01-250H12.3, SLC6A19, ANKUB1, DOCK7, ENSG00000260156, MAP7D3, AC108002.1, MLH3, ENSG00000237438,
IL7, L3MBTL3, ATP23, DLC1, PDYN, DCAF1, NCAPG2, ITPRID2, ATPSCKMT, ASTN1, SMC3, RAP1GDS1, COX7C, GEMIN7, MIR4519, ZNF593, TXNL4B, ENSG00000266673, CPNE8, ABTB1, TTC14, ENSG00000257433, LRRC45, DCTN4, GPI,
ELOVL1, MIR124-1HG, AC012360.2, ENSG00000229927, KCNJ11, KDSR, ENSG00000250522, WWC3, MED30, PPP1R13L, DEPDC1, TPD52L1, GJB2, BHLHE40, MCTS2, C1S, SELL, GPR137, AC011495.3, SNAP23, MDM4, ARHGAP9, TNFRSF10A-DT, SPECC1P2, SEMA3E,
ANKRD17-DT, ABCC5-AS1, ENSG00000223478, TRIB2, AC010445.1, PDZD7, AL512652.1, MTTP, ENSG00000236592, AC131934.1, RTCA, MIR203B, IFT27, AP000769.2, RTL10, LRRC46, MT-ND2, RAB5A, KGD4, ENSG00000278987, MEGF8, MOCS2-DT, LATS2, GPSM1, RARA,
ENPP4, FAAP20, ISYNA1, COG8, ENSG00000231160, MIR4708, MIR3613, ENSG00000250771, PARD3, ANKHD1-DT, LCA5, OVGP1, IFT74, MIR4799, ENSG00000237945, ZFTA, PLIN3, CYP2U1-AS1, FCGR2A, MIR4638, ENSG00000261067, LAMA5, ENSG00000277496, SHISA7, AC005162.2,
AMOTL2, RFWD3, HLA-L, TOM1, DNASE1, VARS1, ABCC8, CEP170B, ANK3, SEPHS1P6, AC073575.2, SNORD49A, ZNF33A, ENSG00000178734, LINC02392, PRICKLE2-DT, RPH3AL, ENSG00000230256, TMCO6, ENSG00000278952, BLCAP, PER3, CDK20, ABCC11, SLC67A2,
PDE6A, PLCXD2, AP005131.2, ENSG00000119812, SLC22A23, TM6SF1, PTGES3, PPM1F, AGO2, LARP4, ENSG00000213888, CRIPT, FDFT1, CFAP92, AC008403.3, ENSG00000230658, AC012368.1, ENSG00000257135, KIF21A, CAMK1D, AOX2P, SULT6B1, DAG1, ARMH1, REG4,
GNAL, GATA2, RNU6-112P, PCMT1, GUF1, ENSG00000279227, GSDMA, OAS3, ZNF419, TRIP13, RAP2C-AS1, AC005224.1, ENTPD6, HOXC5, MED20, NKIRAS2, HNF4G, NEK7, RBM41, FMO4, DHX37, AC012615.1, AZIN1, GFM1, CLK4,
UBE2H, DENND1A, MAPK6-DT, ADGRL1, INTS2, RPL23AP23, ENSG00000250049, TRAF3, ENSG00000235924, ELMOD3, PRPSAP2, FRA10AC1, ENSG00000259864, KHNYN, PPP2R1A, COPS9, KMT5B, RTF2, ATG7, ENSG00000258896, SFXN3, LAMA3, AXIN2, MT-TG, ZNF557,
GNA13, FAM240A, GIT1, TERF2, UAP1, ARL6IP1, GAL, PPIL4, EPB41, FN1, GSTCD, CEMIP, ARHGEF6, ENSG00000279584, IRF8, ENSG00000272677, EML5, TSPAN8, C14orf119, LINC00885, SEMA6A-AS2, IQCE, GOSR2, FGFR3P4, AC110285.5,
ATP8B2, FGGY, ENSG00000253653, LOC100130612, EXOC7, ENSG00000238045, PEX26, CHMP7, PUM1, CCDC80, AC010280.1, ENSG00000258457, SYCE2, CNKSR2, ENSG00000267022, CRKL, AL139424.1, ENOSF1, CDYL2, TGFBR1, FGFRL1, AC051649.1, ENSG00000156273, HGS, MARK3,
RHNO1, SAMD8, INO80D, ADD3-AS1, ENSG00000274322, PCM1, AKR1B15, DDX24, AC011466.1, PPM1J, LEPR, MIR4634, ENSG00000237361, ING1, AC134043.2, RETREG1-AS1, E2F6, RABGGTB, MZF1, OXSR1, SNORD24, LTBP4, RBPMS2, SAP30L-AS1, ENSG00000236514,
FERMT3, AC008250.2, ODR4, AC004948.1, AC027018.1, DUS1L, RNU4-39P, RASSF1, UROD, EXD1, PNPLA6, ENSG00000276528, HS6ST1, OSER1, ENSG00000280211, AC007493.2, DNAH9, ADSL, GTF3C2, ENSG00000277511, ENSG00000280193, DTX2, RN7SL517P, ABCB8, RAB29,
TMEM8B, CHST9, MAZ, LOC124904802, ADK, HOXC4, RDH14, GALK2, ADAR, B4GAT1-DT, IGSF8, ENSG00000253563, ADGRE3, PCSK1N, RAB30, NCDN, KLHL25, SHROOM3, FBXL6, TBC1D25, ENSG00000283156, B3GALT9, GXYLT2, SNORA17B, CSNK2B,
ZNF614, STK10, FAM47E-STBD1, PDCD2, AC093620.1, LOC101928893, MIR4790, FOSB, GSTO2, RPS29, ARL6, EIF2D, NDE1, SLC4A1AP, MIR5087, ENSG00000259164, LOC100288637, CENPL, SLC38A10, AC128687.2, AATF, ENSG00000248334, PLCB4, RNA5SP146, CHUK,
TRABD, ATP5F1A, ENSG00000249345, PNMA1, RPL21, PPP1CC, PRUNE1, CHST14, RANGRF, USP7, CD99L2, AL031710.2, ENSG00000236269, ENSG00000271853, CTDSP1, BBOF1, ENSG00000215492, MGAT4A, MCTP2, BAD, STARD5, PLCH2, ENSG00000249494, LEMD3, AC104662.2,
KANK3, GNL1, ATP5ME, CCDC127, CEP83, ENSG00000262660, ZNF71, DCAF12, PPP2R3B, CYP27B1, BCL11A, CYP4B1, QRICH1, PET117, AL137802.2, ENSG00000255292, GDI1, ENSG00000248766, AL390860.1, H2AC20, PAQR5, AC009133.4, FBXO8, SDF2L1, ERO1B,
ENSG00000253567, PIERCE1, CFLAR, HP1BP3, LMLN, GCHFR, ENSG00000225521, SNORD12B, WASHC4, CCDC160, TADA2A, ETAA1, PTPRJ, ENSG00000279840, AC073957.1, THNSL1, AKT1, ZNF850-DT, RNF185, JADE2, RIOK1, AC012588.1, IFI35, TMEM38A, NPHP3-AS1,
ERCC6L2-AS1, MSX2, C1QL4, RACGAP1, YIPF5, BTN2A1, GDPD1, CFAP73, SYNJ2, AC051619.8, RWDD2A, CANT1, TM9SF4, MAP4K4, STPG1, PRKRIP1, CP, RECQL, ZNF410, ENSG00000279695, TMEM87A, TC2N, NDUFB6, TENM3, PPFIA4,
TSN, HSDL1, GNPTG, LOC124905716, PRKCSH, AKAP8L, ENSG00000215440, ENSG00000261732, LINC02410, RBMS3, DPY19L3-DT, SENP5, ZBTB11, SNORA13, QKI, RPL35AP18, CLNK, FHIP1A, ENSG00000261459, DCAF7, ZNF274, ATIC, AIMP2, RPS4XP16, ZFAND1,
HIST1H3B, VSIG10, ADCY9, AC137834.2, AC091564.5, ZNF530, DCUN1D2, STMND1, ANO1, GPR162, USP9X, RELN, HYAL3, MIR5091, TCAIM, ITPR1-DT, SRD5A3, SLC39A7, NDUFS4, SMPD3, RAB27B, ENSG00000283563, ABCA15P, AC027601.3, STOML1,
ENSG00000230185, ENSG00000177738, ZNF813, UPK2, LYN, TRAJ3, ACAD9, MYBPC2, MYL3, CITED4, CCNT2, THAP6, SOD1, NAE1, ENSG00000275011, LRRC14, IFT56, ERLEC1, ENSG00000276685, ZPR1, PRNP, PGBD1, LRIG2, TCEAL4, UACA,
LNPEP, LSP1P4, TVP23B, FOXL1, SP6, MRPS12, ZKSCAN1, CIMIP2C, RPS8, PHLDB3, ENSG00000260657, AC005921.2, GCH1, LMCD1, MBTPS1, AC004839.2, AL591167.1, ZNF598, NF2, TMED8, RPL7P7, RAB3GAP1, ENSG00000224066, MAD2L2, EHMT1,
WDR27, ZNF738, SLC39A8, DMAP1, AK7, CT70, COL13A1, HSBP1, NIBAN2, MINAR1, XRCC3, CXADR, ENSG00000272172, MAP3K21, SPG11, KCNIP3, RNU7-8P, IL15RA, RIOX2, AZI2, ZNF800, IFT140, DHX57, RIT1, TUT7,
MIR4780, NRAS, MPLKIP, ZNF888, C11orf58, HDDC3, MIR4661, ENSG00000253917, CFAP97, SMARCE1, ENSG00000228624, CLDN3, LITATS1, BRSK1, CEP68, CHRDL1, NSUN6, UBE2Q2, ENSG00000240216, ENSG00000283023, LRRC31, FRY, MXRA7, ZNF559, PABPC4,
AC245014.3, CSF1, NEDD8-MDP1, GATM, ECI2, ENSG00000259350, DTNA, ENSG00000260493, CCNO-DT, ENSG00000253395, CD99, TM2D1, AL442067.1, FBXW9, ADAMTS1, GFOD2, USP37, ENSG00000267179, ZKSCAN3, CHD3, LINC01229, SRA1, PDE7A, TOX, AC124276.1,
AP001432.1, SUPT5H, CHSY1, TTLL9, EGR1, HINFP, TMEM167B-DT, RRP9, MYNN, TNFAIP1, LAMTOR2, SH2D3C, MAP7, PAEP, TAGAP-AS1, ZNF506, AL160313.1, TRNT1, SLC35A3, ENSG00000264575, ENSG00000258290, IFT38, DNAJB2, FIBP, TTC6,
MAD2L1, POLR2J3-UPK3BL2, MIR4674, IRAG1-AS1, LGMN, ZBTB49, TGFA, IRS2, MCM10, ZC3H10, SPON2, ZFYVE9, LEKR1, SLC41A3-AS1, TBX18, GFRA1, ENSG00000232412, MBLAC2, RWDD2B, SURF2, C19orf25, GUK1, MIR4665, AL354919.2, PFN4,
ENSG00000206145, ERMARD, GSDMB, TMEM170B, RGS11, XYLT2, PTGR1, AC018445.1, IDH1-AS1, CBR1, STIM1, DMWD, ENSG00000250357, PLCG1-AS1, SNCAIP-AS3, TSPAN18, DNAJC9-AS1, ZBTB40, TFF3, VEZT, EIF2B4, ENSG00000268750, Z95114.4, APOF, CFAP43,
KLHDC4, UBFD1, CBX8, ODC1, LINC00373, SSB, AC009495.3, ATG4C, ADCK5, C1orf105, RALY, SCAMP4, ZDHHC2, NFATC4, FST, TAF6, TACC2, MRPL24, KRT8P12, ENSG00000248161, ENSG00000213160, PRR5L, ZNF326, CRYBG2, MBP,
SBDSP1, YBX3, MIR148A, CFL2, SAR1A, ATP2B1-AS1, PPFIA1P1, MITF, DIAPH1-AS1, EXOC1, LOC105372165, OXSM, RPS23P2, ZNF547, TMEM131L, LRRC58, OR1J4, PCBP1, ENSG00000203441, TCEANC, AC012313.7, PIBF1, PAK1, CCT8, TP53RK,
H2BC20P, HEG1, GMPPB, PPFIBP1, FAM110C, ZNF709, GNB5, GABBR1, ARFGEF2, CLIP1, SPATA4, MIR153-1, ENSG00000279212, ODAD4, ENSG00000271474, KARS1, SUB1, POLR2I, ENSG00000275646, RNU1-108P, ATP1A4, AJUBA, RHOH, HELZ, TMEM222,
ADAM15, SEC24B, STT3A-AS1, CNTLN, MIR1302-3, ENSG00000206120, CTNND2, BTN3A3, IER5, EEF1A1P23, TTC31, AL138895.1, NPAS1, TMEM185B, POLR2L, POM121L2, DNAJA3, RFX2, ENSG00000279068, KYAT3, SLC35D4, ENSG00000248126, ZNF148, RNF181, DDX31,
NTN4, KCNT2, RNF10, S100A4, ENSG00000111850, WWC2-AS1, ZDHHC16, RNASEH1-DT, TPRG1, ZNF470, LARGE1, TAF2, AMER1, ENSG00000251537, ENSG00000269145, AC009097.2, APMAP, PCBP3, MTPN, ENSG00000249679, SRRT, AP003354.2, NECTIN4, IQCB1, RAB1A,
PDZD8, ENDOG, DDX23, LOC100133316, NOS3, MIR4664, JARID2-AS1, ENSG00000245330, REV1, RN7SL342P, ADIPOQ, PALD1, ARFIP2, ENSG00000253125, AL049874.3, RPL39, ZNF260, AC112907.1, AC103563.2, TAB2, PRPF19, LSM4, ZNF391, PPIC, ZSCAN22,
SMC6, LOC124900481, ARID3C, NUP160, OSER1-DT, ENSG00000279407, UBE2E3, PLAGL2, C9orf43, RIC8B, SAMD12, ACTL10, GSDMD, DNTTIP2, H3-3B, CEP162, HMBS, SDF2, SLC26A2, LINC01169, RPL27, DNAH7, THUMPD3-AS1, PPP4C, GLA,
MCOLN1, HDAC4-AS1, ENSG00000232065, DPF2, SIPA1L1, MAGEA3, PCGF3-AS1, CRACDL, METTL17, MIR3199-2, LINC01482, POLR3D, SAR1B, ANKDD1A, SMYD3, RASSF5, TRIM16L, LINC01990, LFNG, KLHL5, C3orf18, LAMC1, TBC1D13, AC007491.1, STAG3L4,
SLC35A1, CPT1C, APH1B, HSBP1L1, ENSG00000242444, LINC01012, PHF19, AHR, MAEL, ABHD10, ZBTB14, KLHL12, FRG1, TMEM126B, ENSG00000239500, BCO2, D2HGDH, EIF4ENIF1, GPRIN1, LINC02532, RNPEP, KLC3, AGPAT5, FBXL2, NR2F1,
RNVU1-34, EMC2, FPGT, CALR, TTBK2, GATD3, TENT5C-DT, MORC3, CNKSR3, RBM48, LMBRD2, SNCAIP, TFB1M, CLMP, TMEM117, RNF139, TEDC2, UCHL1, MLLT3, GCFC2, NIPAL1, PARP4, COA3, PGAM5, FEV,
DISP3, CDCA4, AL512604.3, SRFBP1, SNRPD1, ANXA5, RAB33B-AS1, ENSG00000168852, HIVEP3, BBX, DIRC3, NUDT16L2P, CTXN1, AC134772.1, HERPUD2-AS1, LINC02289, LOC101928295, AL158152.2, ANK2, PI4KA, GARS1, TSPAN6, EIF3I, ENSG00000249981, TULP4,
SNRPF, DACH1, MCTS1, KRT20, CCNG1, LMO4, NELL2, PFKL, OSGIN2, APRT, RITA1, FAM174A-DT, PRR7, STK17B, C1QL3, TMEM59, MRPS9-AS2, HERC6, TIAL1, ENSG00000275437, PMEL, AC087280.2, UGDH, ENSG00000232909, ENSG00000230267,
PPP1R7, TESK1, SSC4D, PEDS1, AC005540.1, DTNB, ENSG00000227141, TBC1D22B, GPD1L, MYLIP, LINC01681, EID1, NAMPT-AS1, HAVCR1, RNU6-243P, ERC1, AC005523.1, LRPAP1, H2AC8, ZBED3, TSPAN14, ENSG00000280331, VPS18, FAM219B, HOMER2,
MED10, SAPCD2, ENSG00000259115, AC005746.2, TMEM165, TRMT11, RNPC3-DT, ARMCX6, LINC02880, DCAF6, SDHAP4, LINC02762, TMPPE, MFF, LINC01844, MORN4, KIAA0513, ALKBH6, SLC44A3, RBM12B-DT, MET, CREBZF, SNORA68, LMO2, CFAP91,
RPL9, ENSG00000267699, MIR762, CD164, RUFY2, DTX3L, ZNF407, CYB561D2, STK40, COG7, PRPF6, C2orf69, MASCRNA, TMEM80, POMK, MRO, ZNF512, SIRT3, AGAP2, ATAD1, PTPN23-DT, PTPN18, DMTF1, FLVCR1, PTAR1,
LOC105372430, LOC124903667, ERGIC3, TLE1, HNF1B, DNAJC2, KLRF2, CD83, AC078909.1, ENOPH1, OGG1, ZNF362, DYNLRB2, TRPS1, LOC101928401, OR13J1, ATP10D, FAM91A1, ENSG00000274949, GLRX5P3, AL359715.3, AGPAT1, GRAMD4, POLR2J2-UPK3BL1, LINC02168,
TRPV6, TLK2, ENSG00000254010, PKIB, CPQ, CORO1C, ENSG00000237864, VCF2, OR7E14P, ENSG00000258465, IGSF9B, LZTS2, RPS15A, C17orf58, FRK, SPSB1, FRMD5, PIGQ, AL109811.4, CDKN3, LMO7, PTGES3L, AC107926.1, TOMM20, SLC20A2,
MRPL20-AS1, NUDT3, TANGO6, YRDC, MIEN1, ERC2, SAMTOR, CBX3, LOC124903420, MCM8-AS1, CRLF3, BBLN, WWC1, SMG6, ENSG00000272384, PTGDS, HIGD1A, LIN37, TRAM2-AS1, NKX6-1, LAMTOR1, PHB1, ENSG00000236677, AC026191.1, ZNF677,
RPL23AP5, PHLDA2, PRKAR1B, ENSG00000219682, IAH1, ENSG00000243024, DSE, THAP8, UFC1, GPR37L1, GOLT1B, IL1R1, H2AC17, ENSG00000270069, BOP1, DHDDS, ENSG00000273340, ANKRD53, TRIDDENT, ATP5MC1, RASAL2, STK38, LINC01011, ENSG00000272104, APH1A,
MOCS2, RPL36A, ENSG00000273299, SNORD55, CMAHP, AACS, DENND5A, ENSG00000253552, TMEM223, UGT2B17, SENP8, CA13, GLI3, ENSG00000253861, ARHGEF26, MAP2K7, JADE3, AL713965.1, NEFL, PTK2B, AHCY, ENSG00000236153, ENSG00000235237, ENSG00000263917, LRRC20,
TDRP, ENSG00000279029, PRAME, PKNOX1, DAGLB, SNX11, MRM1, MED15, ENSG00000225511, DEPDC4, ALDH3A2, HOXB9, INTS6-AS1, DNER, ETV5, ENSG00000227177, ENSG00000279601, PKN3, MDP1, MIR518D, FLG-AS1, EEF2, ZFP62, MORC2, TMEM123,
CCDC88C, CUL7, PANK3, ITFG2-AS1, NKILA, GJB7, LINC02068, SCNN1A, ZNF431, AC018690.1, MRPS10P1, A1BG-AS1, GID4, MPG, CAND1, FRAT1, SUCLG2-DT, SNX29, ENSG00000260352, B4GALT5, MASTL, MIR6854, LINC03013, ENSG00000251535, ICE1,
TMEM9, TMEM63A, ENSG00000214439, SDAD1P1, PYCR2, RNU6-481P, AC008601.1, SP100, TRPM1, ENSG00000266718, GMPS, U73169.1, CEP70, AC012306.2, GTF2IRD1P1, EFCAB12, NKAP, MR1, EIF2S2, Z94721.1, ENSG00000279152, MTSS2, PGM5P2, SH3BGR, CETN3,
AC114488.3, HSPA4, ZNF296, TSACC, SDHAP1, RPF1, C1QL1, PLPPR2, MORN1, METTL2B, CT62, GOLGA7B-DT, PHLDA1, ENSG00000228112, SIAH1, BLTP1, GPAA1, PCYOX1, GSK3A, ENSG00000279504, FAM88B, H4C2, GTPBP6, ING5, ENSG00000258704,
ENSG00000252211, CTNNBL1, MAP7-AS1, PAFAH1B2P2, PMS2, SUPV3L1, TMX2-CTNND1, CCDC28A-AS1, ENSG00000267750, ENSG00000231188, FOXQ1, ENSG00000224680, CNTROB, SH3BGRL, SEMA4A, AC069234.2, CNOT7, ENSG00000240412, ZFPL1, UBE2A, GATA6, MYCBP2-AS1, LGR5, ZNF688, ENSG00000259319,
ALKBH3, ENSG00000267452, AC010980.1, GPC4, FGF12, ENSG00000256982, KMT2D, LOC105375448, S100A2, ENSG00000251504, DRC8, LINC00898, FKTN, MAPKAPK2, ENSG00000215105, LDLRAD4, ENSG00000266202, CFAP144, ADGRG1, RETREG2, ENSG00000270872, H3C11, GUSBP5, CPNE4, LOC107984010,
AC011815.1, TMEM102, AC096649.1, MOK, ENSG00000253603, PRR16, COQ7, MIR3678, SIPA1, PXDN, NHERF1, CHIC1, DENND6B, YWHAG, FRS2, RALYL, FLYWCH1, CHMP4A, MAST1, RNY3, CEBPZ, EIF2B3, ZSCAN21, AP005432.1, SGK2,
ENSG00000217643, SCUBE2, AC211476.2, C5orf15, FRG1BP, GABBR2, LINC01273, NCOA3, PLOD1, KCNK1, CDV3, AC233992.3, LINC00937, RTL5, PRR15, LHX1, WTAP, NUDCD2, ENSG00000225978, DARS1, KRR1, MAGEA12, TRADD, PRR11, ZNF548,
RFC1, SEMA3B, ZDHHC14, KCNJ3, B3GNT4, CENPO, AC021242.3, DMD, FADS2, ENSG00000228236, SEPTIN7-DT, IFT52, H2BC13, APEH, FHOD3, METTL21A, CC2D1B, MTIF3, EFNA3, DNAAF3, EIF2B2, TBC1D30, ATP6V1G2-DDX39B, BICD1-AS1, LCP1,
ENSG00000279326, LINC01549, SERTAD4, IMMP2L, ENSG00000215790, AMACR, ENSG00000227438, PSMC4, USH1G, MELTF-AS1, CRYGS, COG4, MADCAM1, COX6B2, MTERF1, MAGEE1, LOC124904890, ZC3H14, USP32, ENSG00000271949, STRADA, LINC00667, ARHGAP28, ENSG00000276991, MVB12A,
PRKAR2B, RAD51AP2, AC020910.5, PML, GDF9, LHB, FRMPD1, TTC21A, FBXW8, DDX27, AC027682.4, KLC4, MPDU1-AS1, LOC101929609, HSP90AA1, LRRC8C, GLUD1P2, KIF2C, HCG9, HNRNPD, LGI3, ENSG00000273270, ARHGAP17, MMEL1, UGGT2,
GCC2-AS1, POFUT2, TTC27, AP4M1, EPHA7, EXD2, ZNF582-DT, MCM3, ENSG00000233509, RBM45, KPNA1, ENSG00000268364, CLDN1, POLDIP3, GNB4, WASHC5, IFT122, SPRED1, CTNS, ENSG00000254554, PLEKHF2, ABCA4, TTC9, ENSG00000236080, STOX1,
RCN2, TMEM125, RIN2, HEATR5A-DT, LINC00862, ARHGAP1, GPR3, TMEM229B, SAP30L, ENSG00000275468, AC009498.1, AC087164.1, DNAJC3, SRRD, RAPGEF4, CHMP6, LINC01550, DEFB132, COX19, HINT3, MCOLN3, PCBP1-AS1, AC017048.3, LINC00870, ZNF880,
ANO6, GLYR1, ENTPD1, SLC1A5, AL121820.2, RNU6-742P, NUDT21, NUSAP1, SYS1-DBNDD2, RPSAP72, ENSG00000234115, TRIM28, AC108751.4, MCTP1, PPP1R26, USP22, ENSG00000244239, MIR2276, MIR615, ANKRD13D, AL645939.4, ZMYND19, ENSG00000263958, HLA-DQB1, PLCXD1,
AC055811.3, ENSG00000231937, MAPK15, TCERG1, C16orf86, MUC1, HMGA1, CTTNBP2NL, STX1A, AC104187.1, ROCK1, EMC6, ENSG00000264914, TRIM62, ENSG00000224616, ZNF18, PLEKHA7, MRPL1, KCNQ1, LINGO1, SDHAP2, COSMOC, TP53INP1, AC090826.2, AGPS-DT,
MIR4505, DDX28, FAM86HP, ENSG00000254732, TRGV7, ENSG00000250048, SLC35D2, TMA16, MIR4281, FOXN4, AL356364.1, ELP6, MAGOH, SNAI2, GRTP1, PATL2, APTR, MIR3939, GAA, MTO1, NDC1, MAP1S, NDUFA5, ZNF641, TMEM218,
HNRNPU, ENSG00000245552, ENSG00000253244, NPM1, ADM2, ATP2A1, FOXA3, GRIA4, CPEB2, PPP2R3C, TMPO-AS1, MCCC1, DBIL5P, MAP3K6, RNU2-51P, AC087752.3, COL25A1, IFITM3, SEC22A, ZC3H18, PIANP, CREG2, MRPL27, CCDC102B, KIAA0319L
